# GUCAACA

Organism: Mus musculus
Source: miEAA, miRBase Seed family mature

microRNAs (1):
- mmu-miR-505-3p
